Organism: Caenorhabditis elegans
Source: Alliance of Genome Resources disease annotations
Evidence codes: IEA electronic annotation

Associated genes (1):
- sel-12 (Presenilin sel-12): implicated via orthology, IEA based on PSEN1 (Hsa)

Disease: dilated cardiomyopathy 1U
A dilated cardiomyopathy that has material basis in mutation in the PSEN1 gene on chromosome 14q24.3.
Identifier: DOID:0110455
Synonyms: CMD1U
Parent terms: is a autosomal dominant disease; is a dilated cardiomyopathy
